microRNA set: VEGFA-VEGFR2 Signaling Pathway
Species: Homo sapiens
Database: miEAA, miRPathDB WikiPathways mature

microRNAs (170):
hsa-let-7c-5p hsa-let-7g-3p hsa-miR-1-3p hsa-miR-101-3p hsa-miR-105-5p hsa-miR-106a-5p hsa-miR-106b-5p hsa-miR-1183 hsa-miR-1199-3p hsa-miR-1202 hsa-miR-1208 hsa-miR-124-3p hsa-miR-1243 hsa-miR-1251-5p hsa-miR-125a-5p hsa-miR-125b-1-3p hsa-miR-126-3p hsa-miR-1263 hsa-miR-1268a hsa-miR-1268b hsa-miR-128-3p hsa-miR-132-3p hsa-miR-133b hsa-miR-134-5p hsa-miR-135a-5p
hsa-miR-138-5p hsa-miR-139-5p hsa-miR-140-5p hsa-miR-142-5p hsa-miR-143-3p hsa-miR-144-5p hsa-miR-145-5p hsa-miR-146a-5p hsa-miR-148a-3p hsa-miR-155-5p hsa-miR-15a-5p hsa-miR-15b-5p hsa-miR-16-1-3p hsa-miR-17-5p hsa-miR-181a-5p hsa-miR-182-3p hsa-miR-182-5p hsa-miR-184 hsa-miR-185-5p hsa-miR-18a-5p hsa-miR-18b-5p hsa-miR-193a-3p hsa-miR-195-5p hsa-miR-196b-3p hsa-miR-196b-5p
hsa-miR-199a-3p hsa-miR-199a-5p hsa-miR-19a-3p hsa-miR-200a-3p hsa-miR-200b-3p hsa-miR-200c-3p hsa-miR-203a-3p hsa-miR-203a-5p hsa-miR-204-5p hsa-miR-205-5p hsa-miR-206 hsa-miR-20a-5p hsa-miR-21-5p hsa-miR-214-3p hsa-miR-218-5p hsa-miR-221-3p hsa-miR-222-3p hsa-miR-223-3p hsa-miR-224-5p hsa-miR-23a-3p hsa-miR-23b-3p hsa-miR-27a-3p hsa-miR-28-5p hsa-miR-2861 hsa-miR-296-5p
hsa-miR-298 hsa-miR-299-3p hsa-miR-29a-3p hsa-miR-29b-3p hsa-miR-29c-3p hsa-miR-30a-5p hsa-miR-30c-5p hsa-miR-31-3p hsa-miR-3134 hsa-miR-339-3p hsa-miR-33b-5p hsa-miR-340-5p hsa-miR-34a-3p hsa-miR-34a-5p hsa-miR-34c-3p hsa-miR-34c-5p hsa-miR-3609 hsa-miR-3654 hsa-miR-3688-5p hsa-miR-369-3p hsa-miR-3690 hsa-miR-374b-5p hsa-miR-376c-3p hsa-miR-378a-3p hsa-miR-378b
hsa-miR-378c hsa-miR-378d hsa-miR-378e hsa-miR-378f hsa-miR-378h hsa-miR-378i hsa-miR-381-3p hsa-miR-3927-5p hsa-miR-409-3p hsa-miR-422a hsa-miR-425-5p hsa-miR-4254 hsa-miR-4261 hsa-miR-4288 hsa-miR-429 hsa-miR-448 hsa-miR-449a hsa-miR-450a-5p hsa-miR-4512 hsa-miR-451a hsa-miR-4527 hsa-miR-4636 hsa-miR-4638-3p hsa-miR-4643 hsa-miR-4687-3p
hsa-miR-4691-3p hsa-miR-4720-3p hsa-miR-4735-3p hsa-miR-4741 hsa-miR-4789-3p hsa-miR-4804-3p hsa-miR-483-3p hsa-miR-486-5p hsa-miR-487a-3p hsa-miR-494-3p hsa-miR-497-5p hsa-miR-499a-3p hsa-miR-499b-3p hsa-miR-541-5p hsa-miR-543 hsa-miR-544a hsa-miR-548ah-5p hsa-miR-550a-3p hsa-miR-5590-3p hsa-miR-5692b hsa-miR-5692c hsa-miR-585-3p hsa-miR-592 hsa-miR-6124 hsa-miR-625-3p
hsa-miR-632 hsa-miR-6503-5p hsa-miR-654-3p hsa-miR-668-3p hsa-miR-6717-5p hsa-miR-6759-3p hsa-miR-6770-3p hsa-miR-6818-5p hsa-miR-6826-5p hsa-miR-6834-5p hsa-miR-6854-3p hsa-miR-6857-5p hsa-miR-6883-3p hsa-miR-708-5p hsa-miR-7973 hsa-miR-8053 hsa-miR-9-3p hsa-miR-9-5p hsa-miR-93-5p hsa-miR-96-5p
